Organism: Mus musculus
Source: Gene Ontology annotations
Aspect: molecular function
Evidence codes: IBA biological aspect of ancestor

Genes annotated directly (1):
- Adprm (ADP-ribose/CDP-alcohol diphosphatase, manganese dependent): enables, IBA

GO term: 2',3'-cyclic-nucleotide 2'-phosphodiesterase activity
Catalysis of the reaction: nucleoside 2',3'-cyclic phosphate + H2O = nucleoside 3'-phosphate.
Identifier: GO:0008663
Parent terms: is a cyclic-nucleotide phosphodiesterase activity
